GO term: satellite cell activation involved in skeletal muscle regeneration
Species: Mus musculus
Database: Gene Ontology annotations
Description: The process that initiates skeletal muscle satellite cell division by causing it to move from quiescence to the G1 stage of the cell cycle. The cell swells and there are a number of other small changes. The cells then start to divide. Following cell division the cells will differentiate. In adult muscle, satellite cells become activated to divide and differentiate in response to muscle damage.
Identifier: GO:0014901
Parent terms: is a skeletal muscle satellite cell activation; part of skeletal muscle tissue regeneration
Aspect: biological process
Evidence codes: IMP mutant phenotype

Genes annotated directly (4):
- Klf5 (Kruppel-like transcription factor 5): acts upstream of or within, IMP PMID:27743478
- Kpna1 (karyopherin subunit alpha 1): acts upstream of or within, IMP PMID:27434733
- Snhg15 (small nucleolar RNA host gene 15): acts upstream of or within, IMP PMID:32483152
- Xirp1 (xin actin-binding repeat containing 1): involved in, IMP PMID:25582411
